Hemangioblasts
Homo sapiens, Enrichr library PanglaoDB Augmented 2021

Set type: marker genes of a cell type
Resource: https://panglaodb.se/

Genes (97):
ACRBP, AHSP, ALAS2, ANXA2R, AQP10, B9D2, BLVRB, BORCS6, BTNL10P, CCND3, CCS, CEBPE, CISH, CLDND2, CNPY3, DNAJC4, DOK1, DPM3, EGLN2, EMP3, EPB42, EPOR, ETV2, FAM110A, FAM117A,
FAM78A, FERMT3, FES, FRAT1, GATA1, GATA2, GFI1B, GIPC3, GMFG, GP9, GPSM3, GUK1, GYPB, HBBP1, HBD, HBG1, HBG2, HBM, HBQ1, HBZ, HEMGN, HHEX, HYAL3, ICAM2, ICAM3,
ICAM4, IGFLR1, IKBKG, ITGA2B, KLF1, LGALS12, LSM10, LY6G6F, LYL1, MFNG, MFSD2B, MS4A3, MSRB1, MYL4, NFE2, NHLRC4, NOSIP, NT5M, OAZ1, OR2W3, PF4, PRG2, PRSS57, PTCRA, PTGDR2,
R3HDM4, RASSF1, RGS19, RHAG, RHOG, RILP, RNF166, RPS6KB2, SF3B5, SHKBP1, SIGLEC26P, SLC39A3, SLFN14, SMIM1, SPTA1, TAL1, TBXT, TMEM91, TOR2A, TRAPPC6A, YIF1B, ZNF524
